Relations of Homo sapiens MCFD2 in curated interaction databases, through Pathway Commons

MCFD2 interacts with AADAT (BioGRID) [PMID 31536960]; ACOX1 (BioGRID) [PMID 31536960]; ACTN4 (BioGRID) [PMID 26344197]; AGL (BioGRID) [PMID 26344197]; AIMP1 (BioGRID) [PMID 26344197]; ANXA6 (BioGRID) [PMID 31536960]; APP (BioGRID) [PMID 21832049]; BCL2L13 (BioGRID) [PMID 31536960]; CAPZA1 (BioGRID) [PMID 26344197]; CAPZB (BioGRID) [PMID 26344197]; CARS1 (BioGRID) [PMID 26344197]; CCK (IntAct) [PMID 32814053]; CHCHD4 (BioGRID) [PMID 31536960]; CLCA4 (BioGRID) [PMID 32296183]; CMTM5 (IntAct/BioGRID) [PMID 32296183]; COPA (BioGRID) [PMID 35271311]; COPE (BioGRID) [PMID 26344197, 35271311]; COPG2 (BioGRID) [PMID 35271311]; COPZ1 (BioGRID) [PMID 35271311]; DCTN2 (BioGRID) [PMID 26344197]; DSTN (BioGRID) [PMID 22939629]; ECHS1 (BioGRID) [PMID 31536960]; EIF6 (BioGRID) [PMID 26344197]; ENOPH1 (BioGRID) [PMID 26344197]; F8 (HPRD) [PMID 15886209].
MCFD2 interacts with FDPS (BioGRID) [PMID 31536960]; GOT1 (BioGRID) [PMID 31536960]; GPX1 (BioGRID) [PMID 31536960]; GSR (BioGRID) [PMID 31536960]; HIBADH (BioGRID) [PMID 31536960]; HKDC1 (BioGRID) [PMID 33961781]; HSPA5 (BioGRID) [PMID 33961781]; IDH1 (BioGRID) [PMID 31536960]; IGBP1 (BioGRID) [PMID 22939629]; IL1RL1 (IntAct/BioGRID) [PMID 32296183]; KIF20A (BioGRID) [PMID 33961781]; KLHL13 (BioGRID) [PMID 33961781]; KLHL9 (BioGRID) [PMID 33961781]; LAGE3 (BioGRID) [PMID 22939629]; LAMP2 (IntAct) [PMID 32814053]; LARS1 (BioGRID) [PMID 26344197]; LMAN1 (IntAct/DIP/BioGRID/HPRD) [PMID 12717434, 16304051, 17971482, 19787799, 20138881, 20142513 and 2 more]; MCM3 (BioGRID) [PMID 26344197]; NLRP3 (BioGRID) [PMID 26344197]; P2RY6 (IntAct/BioGRID) [PMID 32296183]; PACSIN2 (BioGRID) [PMID 31536960]; PFKM (BioGRID) [PMID 26344197]; PFKP (BioGRID) [PMID 26344197]; PNLIPRP1 (IntAct/BioGRID) [PMID 32296183]; POLR2D (BioGRID) [PMID 26344197].
MCFD2 interacts with PSEN1 (BioGRID) [PMID 31536960]; PSMC2 (BioGRID) [PMID 26344197]; PSMC4 (BioGRID) [PMID 26344197]; PSMD11 (BioGRID) [PMID 26344197]; PSMD12 (BioGRID) [PMID 26344197]; PSMD14 (BioGRID) [PMID 26344197]; PSMD3 (BioGRID) [PMID 26344197]; PSMD4 (BioGRID) [PMID 26344197]; PSMD6 (BioGRID) [PMID 26344197]; PSMD7 (BioGRID) [PMID 26344197]; RIGI (BioGRID) [PMID 32513696]; RUVBL2 (BioGRID) [PMID 26344197]; RXRB (IntAct) [PMID 20195357]; SCD (IntAct/BioGRID) [PMID 32296183]; SEC13 (BioGRID) [PMID 35271311]; SEPHS1 (BioGRID) [PMID 26344197]; SGTA (BioGRID) [PMID 26344197]; SH3GLB1 (IntAct) [PMID 32814053]; SKP1 (BioGRID) [PMID 26344197]; SLC35A1 (IntAct/BioGRID) [PMID 32296183]; SND1 (BioGRID) [PMID 31536960]; SNRPD1 (BioGRID) [PMID 26344197]; SYS1 (IntAct/BioGRID) [PMID 32296183]; TGOLN2 (BioGRID) [PMID 35696571]; TMOD3 (BioGRID) [PMID 26344197].
MCFD2 interacts with TXNRD2 (BioGRID) [PMID 31536960]; UBXN6 (BioGRID) [PMID 22337587]; VARS1 (BioGRID) [PMID 26344197]; XRN2 (BioGRID) [PMID 26344197]; YIPF5 (BioGRID) [PMID 35271311]; YWHAE (BioGRID) [PMID 26344197]; YWHAG (BioGRID) [PMID 26344197]; YWHAQ (BioGRID) [PMID 26344197].
MCFD2 is affected by calcium(2+) (IntAct) [PMID 14681455, 24498414, 32356523, 37334845].
MCFD2 is in a complex with LMAN1 (IntAct) [PMID 14681455, 24498414, 32356523, 37334845].